tir
Homo sapiens, Harmonizome dataset GeneRIF Biological Term Annotations

Set type: biological term
Association: gene-biological term associations from literature-supported statements describing functions of genes
Measurement: association by literature curation

Genes (24):
ANXA2, BAIAP2, CD2AP, CRK, CTTN, IL1RAPL1, INPPL1, MAL, MYD88, NCK1, NFKBIZ, NHERF2, PRPF19, SARM1, SETMAR, TICAM1, TICAM2, TIRAP, TLR1, TLR2, TLR3, TLR4, TLR6, TRAF6
